# alpha-tubulin binding

Organism: Homo sapiens
Source: miEAA, miRPathDB GO Molecular function mature

microRNAs (1):
hsa-miR-5011-5p
